primary ovarian insufficiency 17
Danio rerio, Alliance of Genome Resources disease annotations

A primary ovarian insufficiency that is characterized by early cessation of menses after initial menarche, with small ovaries and uterus and that has material basis in homozygous mutation in the XRCC2 gene on chromosome 7q36.

Identifier: DOID:0080874
Synonyms: POF17; premature ovarian failure 17
Parent terms: is a primary ovarian insufficiency
Evidence codes: IEA electronic annotation

Associated genes (1):
- xrcc2 (X-ray repair complementing 2): implicated via orthology, IEA based on XRCC2 (Hsa)
